Organism: Candida albicans SC5314
Source: Gene Ontology annotations
Aspect: molecular function
Evidence codes: IBA biological aspect of ancestor; IMP mutant phenotype; ISA sequence alignment

Genes annotated directly (1):
- PNC1: enables, IMP PMID:33155404; ISA PMID:17425674; IBA

GO term: nicotinamidase activity
Catalysis of the reaction: nicotinamide + H2O = nicotinate + NH4+.
Identifier: GO:0008936
Parent terms: is a amidase activity
